# calcium channel inhibitor activity

Organism: Danio rerio
Source: Gene Ontology annotations
Aspect: molecular function
Evidence codes: IBA biological aspect of ancestor

Binds to and stops, prevents, or reduces the activity of a calcium channel.

Genes annotated directly (2):
- slc30a1a (solute carrier family 30 member 1a): enables, IBA
- slc30a1b (solute carrier family 30 member 1b): enables, IBA

Identifier: GO:0019855
Parent terms: is a calcium channel regulator activity; is a ion channel inhibitor activity
